# domaindomain

Organism: Homo sapiens
Source: Harmonizome dataset GeneRIF Biological Term Annotations
Set type: biological term
Association: gene-biological term associations from literature-supported statements describing functions of genes
Measurement: association by literature curation

Genes (11):
ABCB1 ABCC6 CFTR EIF4A1 EIF4G1 EIF4H FLNA FLNC GSTA1 MT3 TP53
